# Noc2p-Noc3p complex

Organism: Macaca mulatta
Source: Gene Ontology annotations
Aspect: cellular component
Evidence codes: IBA biological aspect of ancestor

A heterodimer associated with 66S preribosomes; predominantly nucleoplasmic, but also locates to the nucleolus; involved in ribosomal large subunit biogenesis.

Genes annotated directly (1):
- NOC2L (NOC2 like nucleolar associated transcriptional repressor): part of, IBA

Identifier: GO:0030691
Parent terms: is a Noc complex; part of preribosome, large subunit precursor
